Organism: Homo sapiens
Source: Gene Ontology annotations
Aspect: biological process
Evidence codes: IBA biological aspect of ancestor; IDA direct assay; IEA electronic annotation; IMP mutant phenotype; ISS sequence or structural similarity

Genes annotated directly (19):
- BOK (BCL2 family apoptosis regulator BOK): involved in, IMP PMID:15102863
- CASP6 (caspase 6): involved in, IDA PMID:22858542
- DDX5 (DEAD-box helicase 5): involved in, IMP PMID:15660129
- FHIT (fragile histidine triad diadenosine triphosphatase): involved in, IMP PMID:15313915; IBA
- HINT1 (histidine triad nucleotide binding protein 1): involved in, IMP PMID:16835243
- IFI16 (interferon gamma inducible protein 16): involved in, IMP PMID:21573174
- JMY (junction mediating and regulatory protein, p53 cofactor): involved in, IBA
- MYBBP1A (MYB binding protein 1a): involved in, IMP PMID:21471221
- PDK2 (pyruvate dehydrogenase kinase 2): involved in, IMP PMID:22123926
- PMAIP1 (phorbol-12-myristate-13-acetate-induced protein 1): involved in, IMP PMID:15102863
- POU4F1 (POU class 4 homeobox 1): involved in, ISS; IEA
- POU4F2 (POU class 4 homeobox 2): involved in, ISS
- PPP1R13B (protein phosphatase 1 regulatory subunit 13B): involved in, IDA PMID:11684014; IBA; IEA
- PYCARD (PYD and CARD domain containing): involved in, IMP PMID:14730312
- RRP8 (ribosomal RNA processing 8): involved in, IMP PMID:21471221
- STK11 (serine/threonine kinase 11): involved in, IDA PMID:11430832
- TP53 (tumor protein p53): involved in, IMP PMID:12172011; IMP PMID:16322561; IMP PMID:17310983
- TP53BP2 (tumor protein p53 binding protein 2): involved in, IDA PMID:11684014; IBA; IEA
- ZNF385B (zinc finger protein 385B): involved in, IDA PMID:22945289

Further genes annotated to more specific terms (19):
- AEN (apoptosis enhancing nuclease)
- BAG6 (BAG cochaperone 6)
- BCL3 (BCL3 transcription coactivator)
- CDIP1 (cell death inducing p53 target 1)
- DDIT4 (DNA damage inducible transcript 4)
- DYRK2 (dual specificity tyrosine phosphorylation regulated kinase 2)
- EP300 (EP300 lysine acetyltransferase)
- HIPK1 (homeodomain interacting protein kinase 1)
- HIPK2 (homeodomain interacting protein kinase 2)
- PHLDA3 (pleckstrin homology like domain family A member 3)
- PML (PML nuclear body scaffold)
- PPP2R5C (protein phosphatase 2 regulatory subunit B'gamma)
- RPS27L (ribosomal protein S27 like)
- SIRT1 (sirtuin 1)
- SNW1 (SNW domain containing 1)
- TMEM109 (transmembrane protein 109)
- TP63 (tumor protein p63)
- TP73 (tumor protein p73)
- USP28 (ubiquitin specific peptidase 28)

GO term: intrinsic apoptotic signaling pathway by p53 class mediator
The series of molecular signals in which an intracellular signal is conveyed to trigger the apoptotic death of a cell. The pathway is induced by the cell cycle regulator phosphoprotein p53, or an equivalent protein, and ends when the execution phase of apoptosis is triggered.
Identifier: GO:0072332
Synonyms: intrinsic apoptotic signaling pathway by signal transduction by p53 class mediator
Parent terms: is a signal transduction by p53 class mediator; is a intrinsic apoptotic signaling pathway
Child terms with annotated genes: intrinsic apoptotic signaling pathway in response to DNA damage by p53 class mediator (22)
